paroxysmal extreme pain disorder
Rattus norvegicus, Alliance of Genome Resources disease annotations

An autonomic nervous system disease characterized by onset in the neonatal period or infancy of paroxysms of rectal, ocular, or submandibular pain with flushing that has material basis in heterozygous mutation in the SCN9A gene on chromosome 2q24.3.

Identifier: DOID:0111537
Synonyms: familial rectal pain; PEPD; PEXPD; submandibular, ocular, and rectal pain with flushing
Parent terms: is a autosomal dominant disease; is a autonomic nervous system disease; is a Pain
Evidence codes: IEA electronic annotation

Associated genes (1):
- Scn9a (sodium voltage-gated channel alpha subunit 9): implicated via orthology, IEA based on SCN9A (Hsa)
